Organism: Homo sapiens
Source: Enrichr library ENCODE Histone Modifications 2015 (part 2 of 2)
Set type: genes marked by a histone modification in a cell type, from ChIP-seq
Resource: http://genome.ucsc.edu/ENCODE/downloads.html

Genes, continued:
LOC400550, LOC400891, LOC400927, LOC401074, LOC401588, LOC402160, LOC439949, LOC440461, LOC440925, LOC441177, LOC494141, LOC63930, LOC641467, LOC643387, LOC643406, LOC643542, LOC643802, LOC643923, LOC643988, LOC644248, LOC645206, LOC646576, LOC647323, LOC648809, LOC653486,
LOC727710, LOC728323, LOC728640, LOC728730, LOC729966, LOC730102, LOC80054, LONRF2, LOX, LOXL2, LOXL4, LPAR3, LPCAT2, LPL, LPP, LPP-AS2, LRAT, LRATD1, LRCH2, LRFN3, LRFN5, LRP1B, LRP2, LRP3, LRP6,
LRRC1, LRRC15, LRRC17, LRRC23, LRRC3, LRRC3B, LRRC4, LRRC74A, LRRC75B, LRRC8E, LRRD1, LRRN1, LRRTM1, LSAMP, LTBP3, LTBR, LTK, LURAP1, LURAP1L, LVRN, LY6G6C, LY6H, LYNX1, LYPD1, LYPD6,
LYSMD2, LZTS3, M1, MAB21L1, MACF1, MACROD2, MACROH2A2, MAD2L2, MAF, MAFA, MAGEB2, MAGI1, MAGI2, MAGI2-AS3, MAGI3, MAL2, MALL, MAMDC2, MAML3, MANEAL, MANSC1, MAOA, MAP1A, MAP2, MAP2K4,
MAP2K7, MAP3K15, MAP3K21, MAP3K6, MAP4K3, MAP4K4, MAP6, MAP7, MAP7D2, MAPK12, MAPK13, MAPK4, MAPK8IP2, MAPRE2, MARCHF1, MARCHF11, MARCHF9, MARK1, MARK3, MARVELD3, MASP1, MAST1, MAST4, MATK, MATN3,
MAX, MB21D2, MBOAT2, MCAM, MCC, MCF2L2, MCHR1, MCIDAS, MCOLN3, MCTP1, MDGA1, MDK, ME3, MECOM, MED12L, MEGF10, MEGF11, MEGF6, MEIOC, MEIS3, MEOX1, MEOX2, MERTK, MESP2, MET,
METTL24, MEX3A, MEX3D, MFAP2, MFAP5, MFSD2B, MGARP, MGAT4A, MGC12916, MGC16703, MGC27382, MGC45800, MGP, MGST3, MIAT, MICOS13, MIER2, MINAR1, MIR105-2, MIR1179, MIR122, MIR1231, MIR1234, MIR124-1, MIR124-2,
MIR1258, MIR125B1, MIR1289-2, MIR129-2, MIR130A, MIR137, MIR138-2, MIR1470, MIR149, MIR152, MIR153-1, MIR190B, MIR199B, MIR2117, MIR2682, MIR3131, MIR3148, MIR3154, MIR3186, MIR3189, MIR3193, MIR31HG, MIR320B1, MIR345, MIR3591,
MIR3646, MIR3648-1, MIR3666, MIR3687, MIR378D2, MIR3917, MIR4262, MIR4272, MIR4281, MIR4287, MIR4300, MIR4457, MIR4469, MIR4497, MIR4683, MIR4719, MIR4752, MIR4780, MIR4783, MIR4785, MIR4787, MIR4792, MIR4801, MIR504, MIR548X,
MIR596, MIR663A, MIR670, MIR7-3HG, MIR767, MIR9-2, MIR9-2HG, MITF, MKX, MLC1, MLF1, MLLT10P1, MLNR, MLPH, MMD2, MME, MMP10, MMP11, MMP15, MMP16, MMP17, MMP20, MMP23B, MMP24, MMP25,
MMP28, MNS1, MOCOS, MOCS1, MOGAT1, MOGAT3, MOS, MOXD1, MPP3, MPPED2, MRAP2, MRC2, MRGPRD, MRGPRF, MRGPRX1, MRPL14, MS4A2, MS4A3, MSMB, MST1L, MSX1, MSX2P1, MT1A, MT1IP, MT1JP,
MT1L, MT3, MTARC2, MTSS2, MTURN, MTUS1, MVB12B, MXI1, MXRA7, MYBL1, MYCL, MYF5, MYF6, MYH11, MYH14, MYH2, MYH6, MYLK, MYO10, MYO15B, MYO18A, MYO1B, MYO1F, MYO5C, MYO7A,
MYOC, MYOCD, MYOF, MYOM2, MYPN, MYRF, MYRIP, NAA10, NAALAD2, NACAD, NACC2, NAGS, NALCN, NALF1, NANOG, NAP1L3, NATD1, NBEA, NBL1, NBPF1, NBPF10, NCAM2, NCAN, NCCRP1, NCKAP1,
NCR3LG1, NDNF, NDRG2, NDST3, NEBL, NECAB1, NECAB2, NECTIN2, NECTIN3, NEDD4, NEFH, NEFL, NEGR1, NEIL1, NEK3, NELL1, NES, NETO1, NETO2, NEURL1, NEUROD1, NEUROD2, NEUROD6, NEUROG3, NFAM1,
NFATC2, NFE2, NFIB, NFIL3, NFIX, NHERF2, NHLH2, NHSL1-AS1, NHSL2, NHSL3, NICOL1, NID2, NINL, NIPAL4, NKAIN1, NKAIN2, NKAIN3, NKAPL, NKAPP1, NKD2, NKRF, NKX1-2, NKX2-3, NKX2-4, NKX2-8,
NKX3-2, NKX6-2, NLGN1, NLGN4X, NLRP14, NLRP6, NMBR, NMRK2, NMU, NODAL, NOG, NOL4, NOS1, NOTCH2, NOTCH2NLA, NOTO, NOTUM, NOVA2, NOXA1, NOXO1, NPAS1, NPAS3, NPBWR1, NPBWR2, NPDC1,
NPFFR1, NPFFR2, NPHS1, NPNT, NPPC, NPR1, NPR3, NPTX1, NPTXR, NPW, NPY, NPY1R, NPY2R, NPY5R, NR1D2, NR4A1, NR4A2, NRCAM, NRG1, NRG3, NRIP3, NRP1, NSG1, NSUN7, NTF4,
NTN1, NTN3, NTN4, NTNG1, NUDT11, NUDT12, NUDT16L2P, NUTM1, NWD2, NXPH1, NXPH3, NXPH4, OAT, OCA2, OCLN, ODAD2, OLFM2, OLFM3, OLFML2A, OLIG1, OLIG2, OLR1, OPALIN, OPCML, OPHN1,
OPRD1, OPRK1, OR10A3, OR10A6, OR10A7, OR10Z1, OR11H6, OR13F1, OR13H1, OR1D2, OR1F1, OR1I1, OR1J1, OR1L1, OR1L3, OR2AT4, OR2D2, OR2K2, OR2M4, OR2W5, OR2Y1, OR4B1, OR4D1, OR4D6, OR4N5,
OR51G1, OR52B2, OR56A1, OR56A3, OR6C65, OR6C68, OR6C70, OR6P1, OR7A5, OR7C2, OR8A1, OR8B4, OSBP2, OSBPL10, OSBPL1A, OSBPL5, OSBPL6, OSMR, OSR1, OSR2, OTOP1, OTOP2, OTOR, OTOS, OTP,
OTUD1, OTULINL, OTX1, OVOL1, OXGR1, OXR1, OXTR, P2RX6, P2RX6P, P2RY1, P2RY6, P3H3, P4HA2, P4HA3, PACSIN1, PACSIN3, PADI2, PAK3, PAK4, PAK5, PALM, PALM3, PALS1, PAMR1, PAPLN,
PAPOLB, PAPSS2, PAQR9, PARD3, PARD3B, PARD6G, PARM1, PARVA, PASD1, PATE3, PATE4, PAX1, PAX3, PAX8, PAX9, PC, PCAT1, PCDH1, PCDH10, PCDH20, PCDH7, PCDH9, PCDHGA1, PCDHGB7, PCDHGC4,
PCLO, PCOLCE2, PCP4L1, PCSK1N, PCSK5, PDE10A, PDE1A, PDE1B, PDE2A, PDE3A, PDE3B, PDE4A, PDE4B, PDE4DIP, PDE5A, PDE6A, PDE8B, PDE9A, PDGFA, PDGFB, PDGFC, PDGFD, PDGFRA, PDGFRL, PDIA3P1,
PDK2, PDK4, PDLIM3, PDLIM5, PDLIM7, PDZD2, PDZRN4, PEAK3, PEG10, PELO, PENK, PERP, PEX5L, PFKFB1, PFKL, PGBDF, PGCKA1, PGGHG, PGM5P2, PGR, PHETA1, PHF24, PHLDA2, PHLDB1, PHOSPHO1,
PHOX2A, PHYHIP, PHYHIPL, PI3, PIANP, PID1, PIERCE1, PIP5K1B, PITPNM2, PITPNM3, PITX3, PKD2, PKDCC, PKDREJ, PKIG, PKNOX2, PKP2, PLA2G4A, PLA2R1, PLAAT5, PLAC9, PLAT, PLAU, PLAUR, PLCB1,
PLCB4, PLCD1, PLCD3, PLCD4, PLCE1, PLCL1, PLCXD1, PLCXD2, PLCXD3, PLD5, PLEK2, PLEKHA5, PLEKHA7, PLEKHB1, PLEKHD1, PLEKHG3, PLEKHH2, PLIN5, PLK2, PLK5, PLLP, PLOD2, PLPP2, PLPP4, PLPPR1,
PLPPR2, PLPPR4, PLPPR5, PLS1, PLSCR2, PLSCR4, PLXDC1, PLXDC2, PLXNA4, PLXNB2, PNMA8B, PNMT, PODN, PODXL, PODXL2, POLR2F, POLR2J, POLR2J3, POM121L2, POMC, POMGNT2, POPDC1, POPDC1-AS1, POU3F1, POU3F2,
POU3F3, POU4F1, PP12613, PPARA, PPARG, PPEF2, PPFIA2, PPL, PPM1E, PPM1F, PPM1H, PPM1L, PPP1R13B, PPP1R14C, PPP1R1A, PPP1R26, PPP1R3C, PPP1R3G, PPP1R42, PPP1R9A, PPP2R3A, PPP3R2, PPP4R4, PRAM1, PRB2,
PRDM1, PRDM12, PRDM14, PRDM5, PRDM6, PRDM8, PRECSIT, PRELID2, PRELID3A, PREP, PRG4, PRICKLE1, PRICKLE4, PRKAA1, PRKAA2, PRKAR2B, PRKCA, PRKCB, PRKCH, PRKCQ, PRKG1, PRND, PRNT, PROCA1, PRODH,
PROKR2, PROM1, PROP1, PROS1, PROSER2, PRPH, PRR15, PRR16, PRR18, PRR20B, PRR20C, PRR21, PRR29, PRR35, PRRT1, PRRT2, PRRT4, PRRX1, PRSS22, PRSS23, PRSS33, PRSS35, PRSS55, PRSS56, PRSS57,
PRTG, PRTN3, PRUNE2, PRXL2A, PRXL2C, PSD3, PSMA1, PSMB11, PSMD11, PSMG2, PTENP1, PTGDR, PTGER1, PTGER2, PTGER3, PTGFR, PTGR1, PTGS2, PTH2, PTH2R, PTHLH, PTK7, PTN, PTPN14, PTPN21,
PTPN3, PTPN5, PTPRD, PTPRJ, PTPRK, PTPRM, PTPRU, PVALB, PVR, PWWP3B, PYCR2, PYDC1, PYGB, PYGL, PYGO1, PYY, PZP, QRFPR, QSOX2, R3HDML, RAB11FIP3, RAB11FIP4, RAB15, RAB19, RAB26,
RAB27B, RAB31, RAB32, RAB34, RAB3B, RAB3C, RAB3IL1, RAB6B, RAB6C, RAC3, RADIL, RAI14, RALGAPB, RALGPS2, RALYL, RAMP1, RAMP3, RANBP3L, RAP1GAP2, RAPGEF5, RAPH1, RARB, RARG, RARRES2, RASD1,
RASD2, RASEF, RASGEF1A, RASGEF1B, RASGEF1C, RASGRF2, RASIP1, RASL10A, RASL10B, RASL11B, RASL12, RASSF10, RASSF6, RAVER2, RBCK1, RBM11, RBM20, RBM24, RBMS1, RBP4, RBP7, RBPMS2, RCAN2, RCAN3, RCAN3AS,
RCOR2, RDH13, RDH16, REEP1, RELN, REM1, REST, RET, RETN, RETREG1, REXO2, RFC1, RFPL1, RFTN2, RFX4, RFX6, RGCC, RGL3, RGS11, RGS17, RGS2, RGS7, RGS7BP, RGS9BP, RHAG,
RHBDF1, RHBDL3, RHOBTB1, RIBC2, RIMS1, RIMS2, RIMS4, RIPK4, RIPOR1, RIPPLY2, RIPPLY3, RLBP1, RMST, RNASE2CP, RND2, RNF128, RNF141, RNF144A, RNF144B, RNF150, RNF152, RNF157, RNF180, RNF182, RNF2,
RNF217-AS1, RNF222, RNF39, RNPEP, ROBO1, ROBO2, ROCK1P1, ROPN1L, ROR2, RP9P, RPP25, RPRM, RPS6KA2, RPSAP52, RPUSD1, RRAS, RSPH4A, RSPO1, RSPO3, RTBDN, RTKN, RTKN2, RTL4, RTN1, RTN2,
RTN4R, RTN4RL1, RTN4RL2, RUBCNL, RUNDC3A, RUNX1T1, RWDD3, RXFP2, RYR1, RYR2, RYR3, S100A10, S1PR1, S1PR5, SAA4, SACK1B, SACS, SALL2, SALL3, SAMD11, SAMD12, SAMD12-AS1, SAMD13, SAMD14, SAMD5,
SARM1, SATB2, SAXO5, SBF2, SBK1, SBSN, SBSPON, SCAMP2, SCAND2P, SCARF2, SCEL, SCG3, SCGB1A1, SCGB1C1, SCGB3A1, SCIN, SCML1, SCML2, SCN1B, SCN3B, SCN5A, SCN8A, SCN9A, SCP2, SCPEP1,
SCRT1, SCUBE2, SDC2, SDC3, SDCBP, SDK1, SDR16C5, SEC14L2, SEC14L3, SEC14L4, SEC14L6, SECTM1, SELENON, SELENOV, SEMA3A, SEMA3B, SEMA3C, SEMA3E, SEMA3F, SEMA4C, SEMA4F, SEMA5B, SEMA6A, SEMA6C, SEMA6D,
SEMG1, SEPTIN10, SEPTIN3, SEPTIN8, SERPINA7, SERPINB1, SERPINB11, SERPINB13, SERPINB7, SERPINE2, SERTAD4-AS1, SESN3, SETD7, SEZ6L2, SFMBT2, SFRP2, SFRP4, SFRP5, SFTA3, SGCD, SGCE, SGK1, SGMS2, SGSM1, SH3BGR,
SH3BGRL2, SH3BP2, SH3GL2, SH3PXD2A, SH3RF3, SHANK3, SHB, SHC2, SHC3, SHCBP1L, SHD, SHE, SHISA2, SHISA3, SHISA4, SHISA8, SHISA9, SHISAL2A, SHISAL2B, SHOX2, SHROOM2, SHTN1, SIAH3, SIGIRR, SIGLEC14,
SIX1, SIX4, SIX6, SKAP1, SKOR1, SLC10A4, SLC11A1, SLC12A8, SLC13A5, SLC14A2, SLC15A1, SLC16A10, SLC16A11, SLC16A14, SLC16A2, SLC16A8, SLC17A7, SLC17A8, SLC1A2, SLC1A4, SLC22A23, SLC22A3, SLC22A31, SLC22A4, SLC24A3,
SLC25A24, SLC25A29, SLC25A48, SLC26A10P, SLC26A4, SLC27A1, SLC2A10, SLC2A14, SLC30A10, SLC30A3, SLC32A1, SLC34A1, SLC34A2, SLC35D3, SLC35F3, SLC35F4, SLC35G2, SLC36A3, SLC38A3, SLC40A1, SLC41A1, SLC41A3, SLC44A3, SLC45A3, SLC47A1,
SLC4A10, SLC4A11, SLC4A3, SLC4A4, SLC5A1, SLC5A5, SLC5A7, SLC6A1, SLC6A14, SLC6A15, SLC6A3, SLC6A4, SLC7A10, SLC7A2, SLC7A4, SLC8A3, SLC9A2, SLCO2A1, SLCO2B1, SLCO4C1, SLCO5A1, SLFN11, SLFN14, SLIT1, SLIT2,
SLIT3, SLITRK1, SLITRK3, SLITRK5, SLN, SMAD6, SMAD9, SMAGP, SMARCD3, SMC1B, SMIM10L2A, SMIM10L2B, SMIM20, SMIM24, SMIM43, SMO, SMOX, SMPDL3A, SMPDL3B, SNAI1, SNAI2, SNAI3, SNCA, SNCAIP, SNCB,
SNED1, SNORD113-5, SNTB1, SNX16, SNX24, SNX31, SNX32, SNX7, SOBP, SOD2, SORBS1, SORBS3, SORCS1, SORCS2, SORT1, SOSTDC1, SOWAHA, SOWAHB, SOWAHC, SOX18, SOX21, SOX5, SOX8, SOX9, SP5,
SP7, SP8, SP9, SPAG6, SPANXN5, SPATA18, SPATA3, SPATA42, SPATA6L, SPATA7, SPECC1, SPEF1, SPEF2, SPHK1, SPINK2, SPINK4, SPINK8, SPINT1, SPINT2, SPINT4, SPIRE1, SPIRE2, SPMIP2, SPNS2, SPOCK2,
SPOCK3, SPON1, SPP2, SPR, SPRR2D, SPRY1, SPRY2, SPSB1, SPSB4, SPTBN1, SPTBN4, SPTSSB, SPZ1, SRMS, SRPX2, SRRM3, SRSF12, SSPN, SSTR1, SSTR2, ST14, ST6GAL2, ST6GALNAC2, ST6GALNAC5, ST8SIA1,
ST8SIA6, STAC, STAC2, STBD1, STC1, STEAP2, STK3, STK32A, STK32B, STK32C, STMN1, STMN2, STMN3, STRIP2, STX1A, STX1B, STXBP5L, SULT1A1, SULT1E1, SULT2A1, SUSD5, SV2A, SV2B, SV2C, SVEP1,
SVIL, SYBU, SYCE3, SYCP2L, SYDE1, SYDE2, SYMPK, SYNC, SYNE1, SYNGR1, SYNJ2, SYNPR, SYPL2, SYT1, SYT10, SYT2, SYT3, SYT4, SYT9, SYTL2, TAC1, TACC1, TACR1, TACR3, TAF4,
TAFA2, TAFA3, TAFA5, TAGAP, TAGLN3, TAL1, TANC1, TAS2R16, TAS2R7, TAT, TBC1D16, TBC1D3, TBC1D30, TBC1D3F, TBKBP1, TBR1, TBX1, TBX15, TBX4, TBXA2R, TBXAS1, TBXT, TCAM1P, TCERG1L, TCF21,
TCF24, TCF7, TCF7L1, TCFL5, TCP11, TDRD10, TEAD1, TEAD2, TEAD3, TEAD4, TEF, TEK, TEKT1, TEKT2, TENT2, TENT5A, TENT5B, TESC, TET1, TF, TFAP2A, TFAP2E, TFCP2L1, TFPI, TFPI2,
TGFA, TGFB2, TGIF1, THBD, THBS1, THBS2, THBS4, THRA, THRB, THSD7A, THY1, TINCR, TJP1, TJP2, TK2, TLCD3B, TLCD4-RWDD3, TLE1, TLE2, TLL1, TLR2, TLX2, TM4SF20, TMC5, TMC7,
TMCO5B, TMEFF1, TMEFF2, TMEM105, TMEM117, TMEM121, TMEM121B, TMEM130, TMEM132A, TMEM132C, TMEM145, TMEM150C, TMEM151A, TMEM151B, TMEM163, TMEM171, TMEM176A, TMEM176B, TMEM196, TMEM200B, TMEM200C, TMEM202, TMEM215, TMEM216, TMEM221,
TMEM229A, TMEM233, TMEM235, TMEM240, TMEM255A, TMEM255B, TMEM26, TMEM35A, TMEM38B, TMEM45B, TMEM51, TMEM51-AS1, TMEM52, TMEM59L, TMEM63B, TMEM65, TMEM71, TMEM74B, TMEM98, TMOD2, TMPRSS11D, TMPRSS2, TMPRSS9, TMSB15A, TNC,
TNFAIP6, TNFRSF10A, TNFRSF10A-DT, TNFRSF10D, TNFRSF18, TNFRSF21, TNFRSF9, TNFSF14, TNK1, TNNI3, TNNT1, TNP1, TNRC18, TOX, TOX2, TP53BP1, TP53INP2, TPBG, TPD52L3, TPM1, TPM3, TPST1, TRABD, TRANK1, TRHDE,
TRIL, TRIM17, TRIM2, TRIM36, TRIM47, TRIM58, TRIM7, TRIM71, TRIM72, TRIM9, TRO, TRPC1, TRPC3, TRPC5, TRPC7, TRPS1, TRPV4, TRRAP, TSC22D1, TSLP, TSPAN12, TSPAN13, TSPAN2, TSPAN5, TTBK1,
TTC23L, TTC28, TTC39A, TTC9B, TTLL10, TTLL11, TTLL13, TTLL7, TTLL9, TTPA, TTYH1, TUBAL3, TUBB2B, TUBB3, TUBB4A, TUBB6, TUFT1, TWIST1, TXNRD1, TYRO3, UBAC1, UBC, UBE2L3, UBE2QL1, UBTD1,
UCP1, UGT1A1, UGT2B7, UGT3A2, UGT8, ULBP1, ULK2, ULK4, UNC119B, UNC13A, UNC13B, UNC5B, UPB1, UPF1, UPK2, USF2, USH1C, USH1G, USP25, USP26, USP34, USP43, USP50, UTF1, VAT1L,
VAX2, VCAN, VDR, VEGFC, VENTX, VGF, VGLL2, VGLL3, VGLL4, VIM, VLDLR, VMO1, VPS37D, VRTN, VSIG1, VSIG10, VSNL1, VSTM2L, VSTM4, VSTM5, VSX2, VTCN1, VWA1, VWA2, VWA5B2,
VWC2, VWDE, VWF, WASH2P, WDFY3, WDFY3-AS2, WDR17, WDR64, WDR72, WFDC1, WFDC6, WFIKKN2, WFS1, WIPF3, WIZ, WLS, WNK3, WNT1, WNT10B, WNT2, WNT4, WNT6, WNT9A, WNT9B, WRN,
WSCD1, WT1, WT1-AS, WTIP, WWC2, WWC2-AS2, XAGE3, XG, XGY2, XKR4, XKRX, YAF2, YAP1, YBX2, YES1, YPEL4, ZACN, ZAR1, ZBTB14, ZBTB8A, ZBTB8B, ZCCHC12, ZCCHC14, ZDHHC1, ZDHHC2,
ZDHHC22, ZFHX2, ZFPM2, ZFYVE28, ZFYVE9, ZG16, ZIC4, ZMAT4, ZMYND15, ZNF132, ZNF169, ZNF200, ZNF204P, ZNF205, ZNF214, ZNF215, ZNF223, ZNF232, ZNF324B, ZNF358, ZNF365, ZNF385B, ZNF385D, ZNF420, ZNF483,
ZNF488, ZNF503-AS1, ZNF512B, ZNF521, ZNF583, ZNF592, ZNF629, ZNF648, ZNF662, ZNF674, ZNF718, ZNF771, ZNF793, ZNF804A, ZNF804B, ZNF853, ZNF860, ZRANB2-AS1, ZSWIM2, ZSWIM5, ZYG11A

Gene list: H3K27me3 GM12878 hg19
